Organism: Danio rerio
Source: Alliance of Genome Resources disease annotations
Evidence codes: IEA electronic annotation

Associated genes (2):
- grm1a (glutamate metabotropic receptor 1a): implicated via orthology, IEA based on GRM1 (Hsa), Grm1 (Mmu)
- grm1b (glutamate metabotropic receptor 1b): implicated via orthology, IEA based on GRM1 (Hsa), Grm1 (Mmu)

Disease: autosomal recessive spinocerebellar ataxia 13
An autosomal recessive cerebellar ataxia that is characterized by delayed psychomotor development beginning in infancy and that has material basis in homozygous mutation in the GRM1 gene on chromosome 6q24.
Identifier: DOID:0080062
Synonyms: SCAR13
Parent terms: is a autosomal recessive cerebellar ataxia
